kuru
Homo sapiens, Alliance of Genome Resources disease annotations

A prion disease found exclusively among the Fore linguistic group natives of the highlands of NEW GUINEA. The illness is primarily restricted to adult females and children of both sexes. It is marked by the subacute onset of tremor and ataxia followed by motor weakness and incontinence. Death occurs within 3-6 months of disease onset. The condition is associated with ritual cannibalism, and has become rare since this practice has been discontinued. Pathologic features include a noninflammatory loss of neurons that is most prominent in the cerebellum, glial proliferation, and amyloid plaques. (From Adams et al., Principles of Neurology, 6th ed, p773)

Identifier: DOID:648
Synonyms: kuru encephalopathy
Parent terms: is a prion disease
Evidence codes: IAGP association of genotype and phenotype

Associated genes (1):
- PRNP (prion protein (Kanno blood group)): implicated, IAGP
